Disease: Slowed saccades
Species: Homo sapiens
Database: DisGeNET, all sources
UMLS: C1321329
Class: Finding

Score 0.1 to 0.3 (29):
- ATP2B3 (ATPase plasma membrane Ca2+ transporting 3)
- MAPT (microtubule associated protein tau)
- MRE11 (MRE11 double strand break repair nuclease)
- PDYN (prodynorphin)
- PRNP (prion protein (Kanno blood group))
- PEX2 (peroxisomal biogenesis factor 2)
- ATXN1 (ataxin 1)
- ATXN2 (ataxin 2)
- ATXN7 (ataxin 7)
- ATXN8OS (ATXN8 opposite strand lncRNA)
- SNCA (synuclein alpha)
- VAMP1 (vesicle associated membrane protein 1)
- TTN (titin)
- XPA (XPA, DNA damage recognition and repair factor)
- NOP56 (NOP56 ribonucleoprotein)
- AFG3L2 (AFG3 like matrix AAA peptidase subunit 2)
- CHP1 (calcineurin like EF-hand protein 1)
- AGTPBP1 (ATP/GTP binding carboxypeptidase 1)
- ATP13A2 (ATPase cation transporting 13A2)
- PIK3R5 (phosphoinositide-3-kinase regulatory subunit 5)
- PLD3 (phospholipase D family member 3)
- FBXO7 (F-box protein 7)
- DARS2 (aspartyl-tRNA synthetase 2, mitochondrial)
- GJC2 (gap junction protein gamma 2)
- ALS2 (alsin Rho guanine nucleotide exchange factor ALS2)
- ELOVL5 (ELOVL fatty acid elongase 5)
- TMEM240 (transmembrane protein 240)
- ATXN8 (ataxin 8)
- TTN-AS1 (TTN antisense RNA 1)
